Organism: Homo sapiens
Source: TFLink, small-scale evidence

Targets (5):
- APOA2 (apolipoprotein A2): chromatin immunoprecipitation assay, inferred by curator [GTRD, ReMap, TRRUST]; PMID 29126285, 29087512, 1639815, 27924024
- APOB (apolipoprotein B): chromatin immunoprecipitation assay, inferred by curator [GTRD, ReMap, TRRUST]; PMID 29126285, 29087512, 1639815, 27924024
- APOC3 (apolipoprotein C3): chromatin immunoprecipitation assay, inferred by curator [GTRD, ReMap, TRRUST]; PMID 29126285, 29087512, 1639815, 27924024
- CYP19A1 (cytochrome P450 family 19 subfamily A member 1): chromatin immunoprecipitation assay, inferred by curator [GTRD, TRRUST]; PMID 29087512, 11973645, 27924024
- LHCGR (luteinizing hormone/choriogonadotropin receptor): inferred by curator [TRRD_via_DoRothEA, TRRUST]; PMID 29087512, 11682620, 11752324

Transcription factor: NR2F6 (nuclear receptor subfamily 2 group F member 6)
